circle
Homo sapiens, Harmonizome dataset GeneRIF Biological Term Annotations

Set type: biological term
Association: gene-biological term associations from literature-supported statements describing functions of genes
Measurement: association by literature curation

Genes (12):
- GSTO1 (glutathione S-transferase omega 1)
- CTSH (cathepsin H)
- AICDA (activation induced cytidine deaminase)
- DDR2 (discoidin domain receptor tyrosine kinase 2)
- IGHE (immunoglobulin heavy constant epsilon)
- NFE2L1 (NFE2 like bZIP transcription factor 1)
- IFIH1 (interferon induced with helicase C domain 1)
- CCL22 (C-C motif chemokine ligand 22)
- XDH (xanthine dehydrogenase)
- LPL (lipoprotein lipase)
- TCF3 (transcription factor 3)
- MMP9 (matrix metallopeptidase 9)
